chenodeoxycholic acid
Homo sapiens, DSigDB

Evidence: ChEMBL activity

Targets (5):
- ABCB11 (ATP binding cassette subfamily B member 11)
- GPBAR1 (G protein-coupled bile acid receptor 1)
- NR1H4 (nuclear receptor subfamily 1 group H member 4)
- NR1I2 (nuclear receptor subfamily 1 group I member 2)
- PLA2G1B (phospholipase A2 group IB)
